# Noonan Syndrome 1

Organism: Homo sapiens
Source: DisGeNET, curated associations
Class: Disease or Syndrome

Associated genes (11):
- PTPN11 (protein tyrosine phosphatase non-receptor type 11): score 0.91; CTD, GENOMICS_ENGLAND, UNIPROT; 25 papers
- BRAF (B-Raf proto-oncogene, serine/threonine kinase): score 0.40; CTD; 1 papers
- HRAS (HRas proto-oncogene, GTPase): score 0.40; CTD; 1 papers
- NRAS (NRAS proto-oncogene, GTPase): score 0.40; CTD; 1 papers
- MAP2K1 (mitogen-activated protein kinase kinase 1): score 0.40; CTD; 1 papers
- RAF1 (Raf-1 proto-oncogene, serine/threonine kinase): score 0.40; CTD; 2 papers
- SOS1 (SOS Ras/Rac guanine nucleotide exchange factor 1): score 0.40; CTD; 2 papers
- EPHA2 (EPH receptor A2): score 0.30; CTD; 1 papers
- KRAS (KRas proto-oncogene, GTPase): score 0.30; CTD; 4 papers
- MAP2K2 (mitogen-activated protein kinase kinase 2): score 0.30; CTD; 1 papers
- SHOC2 (SHOC2 leucine rich repeat scaffold protein): score 0.30; CTD; 1 papers

UMLS: C4551602
